piecemeal microautophagy of the nucleus
Homo sapiens, Gene Ontology annotations

Degradation of a cell nucleus by microautophagy.

Identifier: GO:0034727
Synonyms: PMN
Parent terms: is a microautophagy; is a nucleophagy
Aspect: biological process
Evidence codes: IBA biological aspect of ancestor

Genes annotated directly: involved in, IBA (18):
- ULK2 (unc-51 like autophagy activating kinase 2)
- ATG4D (autophagy related 4D cysteine peptidase)
- ATG5 (autophagy related 5)
- SNX7 (sorting nexin 7)
- ATG4A (autophagy related 4A cysteine peptidase)
- ATG9A (autophagy related 9A)
- ATG4B (autophagy related 4B cysteine peptidase)
- ATG4C (autophagy related 4C cysteine peptidase)
- ATG7 (autophagy related 7)
- ULK3 (unc-51 like kinase 3)
- ATG9B (autophagy related 9B)
- ULK1 (unc-51 like autophagy activating kinase 1)
- ATG2A (autophagy related 2A)
- ATG12 (autophagy related 12)
- RB1CC1 (RB1 inducible coiled-coil 1)
- ATG13 (autophagy related 13)
- ATG2B (autophagy related 2B)
- SNX30 (sorting nexin family member 30)
